# FGF22

Organism: Homo sapiens
Source: miEAA, NPInter mature

microRNAs (5):
hsa-miR-6884-5p, hsa-miR-4306, hsa-miR-4644, hsa-miR-185-3p, hsa-miR-485-3p
